Organism: Mus musculus
Source: Alliance of Genome Resources disease annotations
Evidence codes: IEA electronic annotation

Associated genes (1):
- Zmpste24 (zinc metallopeptidase, STE24): implicated via orthology, IEA based on ZMPSTE24 (Hsa)

Disease: mandibuloacral dysplasia type B lipodystrophy
A mandibuloacral dysplasia that has material basis in compound heterozygous mutation in the ZMPSTE24 gene on chromosome 1p34 and that is characterized by postnatal growth retardation, craniofacial anomalies such as mandibular hypoplasia, skeletal anomalies such as progressive osteolysis of the terminal phalanges and clavicles, and skin changes such as mottled hyperpigmentation and atrophy. The lipodystrophy is characterized by generalized loss of subcutaneous fat involving the face, trunk, and extremities.
Identifier: DOID:0081129
Synonyms: lipodystrophy type B associated with mandibuloacral dysplasia; MADB; Mandibuloacral Dysplasia with Type B Lipodystrophy
Parent terms: is a autosomal recessive disease; is a mandibuloacral dysplasia; is a lipodystrophy; is a Craniofacial Abnormalities
